Set: EMG: neuropathic changes
Species: Homo sapiens
Database: Enrichr library DisGeNET
Set type: genes associated with a disease
Resource: https://www.disgenet.org

Genes (20):
ACTA1 SMN1 IGHMBP2 HSPB3 ARSA MYH7 HSPB1 DYNC1H1 LDB3 PLEKHG5 VAPB VCP CLCN1 GDAP1 MPZ NEB CAPN3 HSPB8 VRK1 ATP7A
